amphisome membrane
Macaca mulatta, Gene Ontology annotations

Any membrane that is part of an amphisome.

Identifier: GO:1904930
Parent terms: is a autophagosome membrane; part of amphisome
Aspect: cellular component
Evidence codes: IEA electronic annotation

Genes annotated directly: located in, IEA (13):
A0A1D5QK65, A0A5F8A6J7, CHMP1B, CHMP2A, CHMP2B, CHMP3, CHMP4A, CHMP4B, CHMP4C, CHMP5, CHMP6, CHMP7, TM9SF1
